# dichotomous subdivision of terminal units involved in lung branching

Organism: Sus scrofa
Source: Gene Ontology annotations
Aspect: biological process
Evidence codes: IEA electronic annotation; ISS sequence or structural similarity

The process in which a lung bud bifurcates.

Genes annotated directly (1):
- CTSH (cathepsin H): involved in, ISS; IEA

Identifier: GO:0060448
Synonyms: bud bifurcation involved in lung branching
Parent terms: is a dichotomous subdivision of an epithelial terminal unit; part of epithelial tube branching involved in lung morphogenesis
